# Hermansky-Pudlak syndrome 6

Organism: Homo sapiens
Source: GenCC gene-disease validity submissions

Genes (1):
- HPS6 (HPS6 biogenesis of lysosomal organelles complex 2 subunit 3): definitive (autosomal recessive, ClinGen) PMID:12548288 PMID:19843503; strong (autosomal recessive, Labcorp Genetics (formerly Invitae)) PMID:2181763 PMID:16420244; definitive (autosomal recessive, G2P) PMID:12548288; strong (autosomal recessive, PanelApp Australia) PMID:12548288 PMID:17041891

Identifier: MONDO:0013558
